# Intestinal stem cell, Colon epithelium

Organism: Homo sapiens
Source: CellMarker 2.0
Tissue: Colon epithelium
Condition: normal

Marker genes (6):
- MYC (MYC proto-oncogene, bHLH transcription factor): experiment (PMID 35176508)
- RGMB (repulsive guidance molecule BMP co-receptor b): experiment (PMID 35176508)
- ASCL2 (achaete-scute family bHLH transcription factor 2): experiment (PMID 35176508)
- SLC12A2 (solute carrier family 12 member 2): experiment (PMID 35176508)
- OLFM4 (olfactomedin 4): experiment (PMID 35176508)
- LGR5 (leucine rich repeat containing G protein-coupled receptor 5): experiment (PMID 35176508)

Cell Ontology: CL:0000034
Papers: A Proximal-to-Distal Survey of Healthy Adult Human Small Intestine and Colon Epithelium by Single-Cell Transcriptomics. Cellular and molecular gastroenterology and hepatology 2022 (PMID 35176508)
